Organism: Homo sapiens
Source: Harmonizome dataset ESCAPE Omics Signatures of Genes and Proteins for Stem Cells
Set type: PubMedID
Association: gene-PubMedID associations by PubMedID of publication reporting gene signature
Measurement: association by data aggregation

Positive association (305):
ABRACL, ABTB2, ACSL4, ACTA1, ACTC1, ACTN1, ADK, AHNAK, AIF1L, AKT1, AMFR, AMMECR1L, AMOTL1, AMOTL2, ANXA1, ANXA2, ANXA3, ANXA5, APP, ARAP3, ARL4C, AXL, B2M, BACH2, BAZ1A,
BDNF, BHLHE40, BMP1, BMP2, BMP4, BNIP2, BTG2, CA3, CALD1, CAP1, CAPN2, CAV1, CAV2, CAVIN1, CCN1, CCN4, CD151, CD24, CD276, CDC50A, CDH2, CDK6, CDKN1A, CDKN2B, CFL2,
CGN, CITED2, CLDN12, CLIC1, CMTM3, CMTM7, CNN1, CNN2, COL11A1, COL1A1, COL1A2, COL3A1, COL4A5, COL5A1, COLEC12, CORO1C, CPE, CRLF1, CRMP1, CRYAB, CSF1, CSN3, CSNK1G1, CSRP1, CTSE,
CTXN1, CXADR, CYFIP2, CYP1B1, DBN1, DCBLD2, DDX6, DOCK11, DPYSL2, DSP, DSPP, DUSP1, DUSP14, DUSP4, DUSP6, DYRK2, EFEMP1, EFNA5, EID1, ELOC, ELOVL1, EPHA1, ERRFI1, ETS1, FAM107B,
FARP1, FLNA, FLNC, FLRT3, FN1, FOSL2, FOXP1, FRMD4B, FZD2, GAP43, GBP1, GBP2, GHR, GLI3, GLIPR2, GMFB, GNAS, GNG2, GNG3, GPC4, GPRC5A, GRB10, GSN, HACD1, HBEGF,
HMGA2, HMGN3, HS6ST2, ID2, IDI1, IER3, IER5, IGFBP4, IGFBP5, ILK, IRS1, ITGA3, ITGAV, ITGB1, JAG1, JUN, KCTD10, KIF5C, KLF6, KLF7, KLHDC2, KPNA4, KRT18, KRT19, KRT8,
LGALS1, LHFPL6, LIMD1, LIMD2, LOXL2, LPAR4, LPGAT1, LPP, LRATD2, LRP8, LTB, MARCKS, MARVELD2, MEG3, MEG8, METRNL, MLLT11, MMP14, MSN, MTPN, MYADM, MYC, MYH10, MYO1C, NCS1,
NEFL, NOL6, NPNT, NR6A1, NREP, NT5E, NUAK1, PALLD, PARVA, PAWR, PDGFB, PDLIM3, PDLIM5, PDLIM7, PEA15, PERP, PHC2, PHIP, PHLDA1, PHLDB2, PIK3R3, PITX2, PKIA, PKP2, PLIN2,
PLK2, PLOD2, PMP22, POGLUT2, PPBP, PPP1R18, PRICKLE1, PRNP, PROM1, PRPF40A, PRSS23, PRTG, PTPN12, PWWP3B, PXDN, RAB34, RAMP2, RAP2B, RBMS1, RBP1, RCN2, RDH10, REEP3, RHOB, RHOBTB3,
RND3, RO60, RPS6KA3, RRAS2, RTN3, RYK, S100A10, S100A6, SCD5, SCOC, SDC1, SELENOW, SEMA3C, SEMA3E, SERPINB9, SERPINH1, SERTAD4, SETD7, SH3BGRL, SH3GLB1, SH3PXD2A, SHB, SKIL, SLC18A1, SLC25A24,
SLC39A6, SMO, SOAT1, SOCS6, SOX11, SOX4, SP5, SPSB1, STEAP1, STEAP2, STMN2, STX6, SULF1, SUZ12, SYNPO2L, SYT11, TAGLN, TAGLN2, TCEAL8, TCF12, TES, TGFB1I1, TGFB2, THBS1, TIMP2,
TMBIM1, TMEM123, TMEM43, TMEM47, TMPRSS2, TNFRSF12A, TNFRSF19, TPM2, TPM4, TRIB1, TSPAN2, TSPAN9, TTYH3, TUBA1A, TUBB6, UBE2E1, UBE2J1, VCAN, VCL, VGLL3, VIM, WLS, WNK1, WNT4, WWTR1,
YAF2, ZDHHC9, ZMYND8, ZNF266, ZYX

Negative association (86):
RPP25, ESRRB, HESX1, CYP2S1, SPP1, LAPTM5, CENPM, OTX2, PFKP, NPL, NFATC2IP, SLC29A1, KLF4, FTHL17, IFITM1, TRIB3, BCLAF3, ENAH, TFPI, DNMT3L, COBL, LIPH, USP9X, HPRT1, TBX3,
ACAA2, JAM2, FNTB, AK7, MSC, CHAC1, IPMK, RNF17, TMEM40, LRRC2, IMPA2, MOV10, ITPR3, SLC39A4, SORD, MYL11, KLHL13, PLEKHA4, FBXO15, RDM1, LY6G6E, SATB2, KLF2, DNAJC6, ULK1,
TEX15, HSF2BP, NPHS1, ASS1, KHDC3L, AGTRAP, WNK3, PCK2, NR0B1, NANOG, CDC5L, LAMA1, COXFA4L3, RPL39L, NCKAP1, PSMA8, GJB3, SLC25A20, MYBL2, SEMA4B, GM2A, RNF125, GABARAPL2, ALDH6A1, FABP3,
FMR1NB, EPOP, MANBA, HDAC6, RPAP1, KMT2C, TMEM64, AQP3, UPP1, AIRE, TM7SF3

Gene set: mRNA_SUZ12_17339329
Study: PMID:17339329
